Organism: Mus musculus
Source: miEAA, miRTarBase mature

microRNAs (1):
- mmu-miR-877-5p

microRNA set: Ubxn7
